# Hemangiopericytoma

Organism: Homo sapiens
Source: Harmonizome dataset DisGeNET Gene-Disease Associations
Set type: disease
Association: gene-disease associations curated from genetic association studies
Measurement: genetic association by data aggregation from genome-wide association and other genetic association studies

A soft tissue cancer that is a soft tissue sarcoma and originates in the pericytes in the walls of capillaries. (Human Disease Ontology, DOID_264)

Genes (32):
- ACTB (actin beta)
- CD34 (CD34 molecule)
- CD6 (CD6 molecule)
- CDK2 (cyclin dependent kinase 2)
- CDKN2A (cyclin dependent kinase inhibitor 2A)
- CTNNB1 (catenin beta 1)
- FGF23 (fibroblast growth factor 23)
- FGF7 (fibroblast growth factor 7)
- FOLH1 (folate hydrolase 1)
- HEY1 (hes related family bHLH transcription factor with YRPW motif 1)
- HIF1A (hypoxia inducible factor 1 subunit alpha)
- IGF1 (insulin like growth factor 1)
- IGF2 (insulin like growth factor 2)
- IGFBP6 (insulin like growth factor binding protein 6)
- LEF1 (lymphoid enhancer binding factor 1)
- MDM2 (MDM2 proto-oncogene)
- MGMT (O-6-methylguanine-DNA methyltransferase)
- NAB2 (NGFI-A binding protein 2)
- NF2 (NF2, moesin-ezrin-radixin like (MERLIN) tumor suppressor)
- NGF (nerve growth factor)
- NKX2-1 (NK2 homeobox 1)
- PECAM1 (platelet and endothelial cell adhesion molecule 1)
- QTRT1 (queuine tRNA-ribosyltransferase catalytic subunit 1)
- SETD2 (SET domain containing 2, histone lysine methyltransferase)
- SFRP4 (secreted frizzled related protein 4)
- STAT6 (signal transducer and activator of transcription 6)
- TERT (telomerase reverse transcriptase)
- TP53 (tumor protein p53)
- TSC2 (TSC complex subunit 2)
- TTF1 (transcription termination factor 1)
- UBE2D1 (ubiquitin conjugating enzyme E2 D1)
- USP14 (ubiquitin specific peptidase 14)

Link: https://www.disgenet.org/browser/0/1/0/C0018922
